Gene list: Ambras syndrome
Species: Homo sapiens
Database: Harmonizome dataset CTD Gene-Disease Associations
Description: Congenital generalized hypertrichosis, Ambras type is an extremely rare type of hypertrichosis lanuginosa congenita, a congenital skin disease, that is characterized by the presence of vellus-type hair on the entire body, especially on the face, ears and shoulders, with the exception of palms, soles, and mucous membranes. Facial and dental anomalies can also be observed, such as triangular, coarse face, bulbous nasal tip, long palpebral fissures, delayed tooth eruption and absence of teeth. (Orphanet Rare Disease Ontology, Orphanet_1023)
Link: http://ctdbase.org/detail.go?type=disease&acc=MESH:C536605
Set type: disease
Association: gene-disease associations by manual literature curation
Measurement: association by literature curation

Genes (1):
- ITC1 (hypertrichosis universalis congenita, Ambras type)
